# IMP biosynthetic process

Organism: Homo sapiens
Source: miEAA, miRPathDB GO Biological process mature

microRNAs (4):
hsa-miR-4799-5p hsa-miR-4509 hsa-miR-10b-5p hsa-miR-10a-5p
